Organism: Homo sapiens
Source: Harmonizome dataset CCLE Cell Line Gene Expression Profiles
Set type: cell line
Association: gene-cell line associations by differential expression of gene across cell lines
Measurement: gene expression by microarray

High expression (367):
IGSF10 LOC284865 SPATA1 GABRA4 KCNN1 PCLO ZNF70 RAG2 PKDREJ PIK3C3 CMTM2 SLC51A LOC100506405 APBB1IP AHDC1 ING5 LRRC8C-DT ZC3HAV1L HBS1L HMX2 RERGL MDFI PSMA6 OR5P3 TLE1
ARGLU1-DT DYRK3 OSGEP ZNF184 USF1 TOP2B ERG ARPP21 COX8C BAHCC1 CARINH PROCA1 RNF208 RTN4R COPS7B OR5E1P NGLY1 DUSP15 ABHD3 TAPT1 SCN4A LOC100506374 ZNF718 CHAF1B TRABD
MIB1 DIPK1C DDIT4L CHD9 S1PR4 TSPOAP1 IL7R SAFB2 THUMPD2 BUB3 USP49 FOXO1 TRAV25 LYZL6 RWDD1 LKAAEAR1 PCGEM1 LOC441179 DNTT ARRDC2 DIAPH1 ACKR5 GLRX5 FBXL19 MYCBP2
FLJ38379 LOC100130458 RSPH6A ELP5 SMCR5 NRN1 INSR ZNF671 CDK9 AK7 EFCAB5 MORC2 PTGDR ZCCHC7 RAG1 ZNF618 AKR1A1 FBXO43 PPP3CC KIF11 GRK2 VAV1 GNA15 OR1F2P FLJ30679
PRDM7 SRSF2 DDX46 ZNF608 LOC100505797 HNRNPA3P1 MILR1 LTB BDH2 FBXW7 LOC286367 SSBP2 DNAJC8 ARHGEF18 U2AF1 SNRPA RFC1 OR10A4 TTC16 NOL12 LINC00485 ZNF142 LAPTM5 U2AF2 PAN3-AS1
CAPSL OR11A1 SSH2 PSME1 IRF1 PARP16 LOC100130503 ZNF107 MSR1 PIK3R1 CENPU CEMP1 RBMX SP4 RFPL3S IBA57 PLA2G2E UBASH3B ELF1 ANP32D PPP1R8 CBFA2T3 PIK3AP1 NRIP1 PFAS
ZC4H2 TIA1 NKX2-3 RNASEH2B STIM2 EBF1 RPL27A LOC100506302 SUV39H2 CHD1 LIPT1 CPXM1 ASPRV1 LRRC3B NT5DC1 RRP1B DRC8 SPMIP10 TRA2B RMI1 PPP1R18 ACCS TTC7A PCDH8 MPHOSPH10
CCDC27 RLN3 PRPF19 SLC22A16 GRIK1-AS1 SLIRP-OT1 HSPA14 LRRC34 SMARCA5 DRICH1 PPWD1 SYNE3 KAT8 DOK3 CCAR1 ZNF891 MPO HPS4 SRRT ANKRD13D XPA GIMAP4 ZNF75A LRRC37A5P RPA1
TARBP1 SLC35E3 DGCR8 HAP1 SH2D3C LIPE VWCE RBM22 PSKH2 SMARCD1 BLNK IRX1 TERT ZNF740 ALMS1 ZSCAN12 RBM26 HNRNPD METTL16 ZFP2 CIAO3 ZNF207 ABHD17B NDUFS3 PCLAF
RAD54L TFDP2 TTLL13 DEFB129 FLT3 RTCB KCNK12 ABRACL ILKAP PLA2G2F SLC17A7 PRPF40A PSMA2 GINS3 SH2D4B LILRA2 SART3 SF3A1 ATG4B OBI1 SPPL2C TNF SATB1 MTF2 RIOK2
HMHB1 TICRR LOC148413 NASP THSD7A PRR3 CAND2 NETO1 OR5P2 SLC7A3 HAR1A FAIM UBE2L6 STRBP TAF3 CMTM3 WRAP53 CDCA7 LOC100289092 RBL1 CCNF TWNK DMC1 ZNF738 EDDM3B
BIRC7 AUTS2 ABCA9 FIZ1 EDC4 CARMIL2 URB2 PRKCE IGF2BP1 TTF1 GBA3 NEGR1 RASGRP2 NR2C1 GABRB1 ZNF253 DNLZ C20orf96 TAFA1 CHEK1 PSMG1 QRSL1 ARID1B LDHAL6A C15orf40
FPGS NCAPG NUBP2 ZNF423 CLPX JMJD1C DRC5 H3C11 USP38 ZNF43 WDCP DRC7 CSTF2T IGLL1 NEUROG2 INCENP ABCD4 UNC79 ZGRF1 MAP3K19 MAPDA CNTROB MTA2 HCG27 LOC728175
MAP7D3 FUT2BP LOC100128288 SEC24B-AS1 MME RBBP6 CCDC42 SFSWAP UBN1 TYMS RBM45 CCDC63 ANKRD23 DOHH NPR1 ZNF668 ZNF92 GON7 GRAP FBXW4P1 MAGOHB COL20A1 LEF1 TMEM229B SLC19A1
EHMT1 H2AZ1 CAPN14 MOV10 CDC23 KCNMB1 WDR18 LOC100130100 TNFAIP3 CNPY1 CDK6 MID1IP1 OTUD4 NLRP14 ANXA2R TAF5 GSC

Low expression (182):
AGL, CSTPP1, MTX2, RIOX2, IGHV1-2, TEX26, HGSNAT, VWA8, DEPDC1, HPD, GPT2, METTL15, ENKUR, PI4K2A, KCNJ8, SLC19A2, SYS1, ARF4, DNAI3, MINPP1, DPPA2, OXSR1, CYSTM1, LEPROT, UEVLD,
IGSF11-AS1, MORN4, ATOH1, USP19, DST, VEGFA, DLX2, PLEKHA5, GNG13, LINC00543, ETV6, ELOA, C10orf53, SCD, TGM7, CHCHD5, PLEKHA8, SNHG11, KEL, SMIM15, PYCR1, PRDM5, FKBP14, PROP1, NUDT19,
PON2, CRYBG3, ZNF474, PIP4K2C, ATP6V0A1, TAGLN2, WDR35, CXXC1P1, EXD2, SORCS1, DPCD, CDPF1, NPFFR2, OMP, SPATA16, ADHFE1, LOC730098, PEX2, UGGT2, AZGP1P1, ITGAV, PANX3, SPMIP8, S100A11, IFT172,
BAG3, NBPF3, THAP10, C1GALT1C1, NPHP1, FCN3, PPP1R26, RTL9, HEBP2, CD34, PTPN23, EGR1, TULP2, TCP11L2, COLEC11, GOLIM4, KLF10, C11orf86, NDRG1, PODNL1, ARPIN, UNC13B, MIMS2, RIMS1, IRAK1BP1,
QNG1, GOLGA4, WASL, ZBTB38, PRODH, FOCAD, TNFRSF4, S100A10, SH2D4A, TTPAL, DHCR24, CR1L, JUN, IFNB1, DGAT2, GAD2, EPYC, DTD1, CORO1B, PIK3C2G, HEMK2, ENTPD7, MXRA8, AACS, BIVM,
AMHR2, LOC100505592, ACVR2A, LOC100129620, MOCS1, ALG10B, NDFIP2, DRC2, PCBD1, EPB41L5, ITGB5, C17orf58, LRRFIP2, AADAT, PEX11A, OPRM1, CAPNS1, GHRL, TTC29, STAMBPL1, SHC2, USP40, DCBLD1, BMPR1A, FBXO25,
BEX3, FHL2, THEM4, SDC4, PLCD4, MLF1, NETO2, DRC4, DMTN, DOCK5, GSK3B, TYRP1, ADAM10, TUBB6, TUFT1, ITGBL1, ZDHHC21, DHX32, ALDOA, ZNF804B, ID1, TTC38, FAXC, GPHN, NAGLU,
LURAP1L, CCDC149, VANGL1, IMPACT, CTPS2, FAM24B, RALB

Gene set: REH
Human B cell precursor leukemia established from the peripheral blood of a 15-year-old North African girl with acute lymphoblastic leukaemia, ALL at first relapse, in 1973. (BRENDA Tissue and Enzyme Source Ontology, BTO_0001163)
